epithelium development (GO:0060429)
Danio rerio, FishEnrichr library GO Biological Process 2018

Set type: genes annotated to a Gene Ontology biological process

Genes (51):
- nherf1a (NHERF family PDZ scaffold protein 1a)
- gsc (goosecoid)
- cdh2 (cadherin 2, type 1, N-cadherin (neuronal))
- eif3ba (eukaryotic translation initiation factor 3, subunit Ba)
- loxl3b (lysyl oxidase like 3b)
- sox10 (SRY-box transcription factor 10)
- popdc1 (popeye domain cAMP effector 1)
- fgf8a (fibroblast growth factor 8a)
- spaw (southpaw)
- meox2b (mesenchyme homeobox 2b)
- smarca4a (SWI/SNF related BAF chromatin remodeling complex subunit ATPase 4a)
- sinup (siaz-interacting nuclear protein)
- fgf3 (fibroblast growth factor 3)
- tbxta (T-box transcription factor Ta)
- esrrga (estrogen related receptor gamma a)
- kdrl (kinase insert domain receptor like)
- rargb (retinoic acid receptor, gamma b)
- nono (non-POU domain containing, octamer-binding)
- rarga (retinoic acid receptor gamma a)
- tbx2a (T-box transcription factor 2a)
- notch1a (notch receptor 1a)
- tbx2b (T-box transcription factor 2b)
- loxl3a (lysyl oxidase like 3a)
- fn1a (fibronectin 1a)
- dlx3b (distal-less homeobox 3b)
- dnm2a (dynamin 2a)
- dtwd2 (DTW motif tRNA-uridine aminocarboxypropyltransferase 2)
- bcor (BCL6 corepressor)
- nsfb (N-ethylmaleimide-sensitive factor b)
- apc (APC regulator of WNT signaling pathway)
- otx1 (orthodenticle homeobox 1)
- wwc1 (WW and C2 domain containing 1)
- vps11 (VPS11 core subunit of CORVET and HOPS complexes)
- dmd (dystrophin)
- copb1 (coat protein complex I subunit beta 1)
- tgfbr3 (transforming growth factor, beta receptor III)
- cdx1b (caudal type homeobox 1 b)
- tbx20 (T-box transcription factor 20)
- vdrb (vitamin D receptor b)
- tbx16 (T-box transcription factor 16)
- copb2 (coat protein complex I subunit beta 2)
- copa (coat protein complex I subunit alpha)
- vdra (vitamin D receptor a)
- noto (notochord homeobox)
- fgf24 (fibroblast growth factor 24)
- epha4a (eph receptor A4a)
- meox2a (mesenchyme homeobox 2a)
- esrrgb (estrogen related receptor gamma b)
- ahi1 (Abelson helper integration site 1)
- otx2b (orthodenticle homeobox 2b)
- rtn4a (reticulon 4a)
